Disease: alopecia universalis
Species: Homo sapiens
Database: Rat Genome Database disease ontology annotations
Description: An alopecia characterized by the complete loss of hair on the scalp and body.
Identifier: DOID:0050634
Synonyms: alopecia universalis congenita; ALUNC; generalized atrichia
Parent terms: is a autosomal recessive disease; is a alopecia
Evidence codes: EXP inferred from experiment; IAGP association of genotype and phenotype; IEP expression pattern; ISS sequence or structural similarity

Genes annotated directly (3):
- HR (HR lysine demethylase and nuclear receptor corepressor): EXP from CTD; IAGP from ClinVar; IAGP from OMIM; 5 more
- IL4 (interleukin 4): IEP PMID:20671941
- RNU6ATAC (RNA, U6atac small nuclear): IAGP from ClinVar PMID:25741868
